hindgut visceral muscle primordium
Drosophila melanogaster, Alliance of Genome Resources curated wild-type expression

A(n) primordium that develops into some hindgut visceral muscle fiber.

Identifier: FBbt:00005499
Parent terms: is a developing embryonic structure; is a primordium; part of longitudinal trunk visceral muscle primordium

Genes expressed here (11):
- bap (bagpipe): (embryonic stage 10, RNA in situ) PMID:11124118; (embryonic stage 10, RNA in situ) PMID:15750188
- bin (biniou): (embryonic stage 11, immunohistochemistry) PMID:11691840; (embryonic stage 10, RNA in situ) PMID:11691840; 1 more
- Cf2 (Chorion factor 2): (embryonic stage 12, immunohistochemistry) PMID:12204268; (embryonic stage 13, immunohistochemistry) PMID:12204268; 1 more
- Con (Connectin): (embryonic stage 11, immunohistochemistry) PMID:11124118
- htl (heartless): (embryonic stage 10, immunohistochemistry) PMID:11124118
- Pax (Paxillin): (embryonic stage 16, RNA in situ) PMID:11179695
- robo1 (roundabout 1): (embryonic stage 16, immunohistochemistry) PMID:22334475
- robo2 (roundabout 2): (embryonic stage 16, immunohistochemistry) PMID:22334475
- sli (slit): (embryonic stage 16, immunohistochemistry) PMID:22334475
- twi (twist): (embryonic stage 10, immunohistochemistry) PMID:11124118; (embryonic stage 11, immunohistochemistry) PMID:11124118
- vimar (visceral mesodermal armadillo-repeats): (embryonic stage 13, in situ reporter) PMID:11691840
